mitochondrial ribosome (GO:0005761)
Mus musculus, miEAA, GO Annotations indirect mature

microRNAs (34):
- mmu-miR-1195
- mmu-miR-125a-3p
- mmu-miR-129-1-3p
- mmu-miR-129-2-3p
- mmu-miR-129-5p
- mmu-miR-139-5p
- mmu-miR-148a-3p
- mmu-miR-148b-3p
- mmu-miR-150-5p
- mmu-miR-152-3p
- mmu-miR-1897-5p
- mmu-miR-1933-3p
- mmu-miR-1960
- mmu-miR-298-5p
- mmu-miR-3064-5p
- mmu-miR-3082-5p
- mmu-miR-3085-3p
- mmu-miR-3089-5p
- mmu-miR-3110-5p
- mmu-miR-3470a
- mmu-miR-432
- mmu-miR-434-3p
- mmu-miR-470-5p
- mmu-miR-5123
- mmu-miR-5125
- mmu-miR-5127
- mmu-miR-5135
- mmu-miR-665-3p
- mmu-miR-673-5p
- mmu-miR-694
- mmu-miR-706
- mmu-miR-709
- mmu-miR-759
- mmu-miR-804
